Organism: Danio rerio
Source: FishEnrichr library GO Biological Process 2018
Set type: genes annotated to a Gene Ontology biological process

Genes (14):
- havcr1 (hepatitis A virus cellular receptor 1)
- rac3a (Rac family small GTPase 3a)
- rac3b (Rac family small GTPase 3b)
- rhobtb1 (Rho related BTB domain containing 1)
- rhobtb2a (Rho related BTB domain containing 2a)
- rhobtb2b (Rho related BTB domain containing 2b)
- rhoga (ras homolog family member Ga)
- rhogb (ras homolog family member Gb)
- rhogc (ras homolog gene family, member Gc)
- rhogd (ras homolog gene family, member Gd)
- rhoh (ras homolog family member H)
- si:dkey-263f15
- si:dkey-6b12
- txndc5 (thioredoxin domain containing 5)

Gene list: apoptotic cell clearance (GO:0043277)
